Organism: Homo sapiens
Source: ChEA3 tissue library, adipose
Content: genes co-expressed with the factor in samples of this tissue

Co-expressed genes (300):
CANX, PARN, HAUS8, ZHX1-C8orf76, CFAP20DC, CCDC62, ZNF852, ZNF846, YWHABP2, CHURC1-FNTB, DHX40P1, SLC4A1AP, MAEL, RP11-1365D11.1, SAAL1, LYLDT1, CEACAM5, RP3-369A17.6, APOBEC3H, RP11-169K16.8, KRT17P5, AC002985.3, EPX, WFDC9, SPEM1,
C6orf118, NT5C3AP1, MPO, ZIM2, RP5-874C20.8, CTD-2026G22.1, MROH2B, RBAK-RBAKDN, TRPC3, PYDC1, RASAL1, VRK1, RNF183, ZFP69, MTMR14, ZBTB49, RBM11, TCN1, CATSPER3, PMF1-BGLAP, ARPC4-TTLL3, RIBC1, NAE1, GYPA, CPSF4L,
ZNF222, FIP1L1, CCDC15, PRRG2, AC008074.1, FSAF1, TBATA, OIP5, RPL28, AQP7P3, CNOT10, TRAIP, TRAF3IP2, HSF2BP, VWA2, TDRKH, ABLIM2, CFAP61, CFAP65, PHOSPHO2, GFRA3, GABRD, NLRP6, NSMCE2, KRABD1,
LIPT2, CD177, VASP, INMT-MINDY4, GAL3ST1, AIRE, TDRD1, C8G, FCN3, S100A2, SLC8A3, SMIM5, AC068533.7, RPS16, LY75-CD302, ART5, ZNF823, RFT1, CATSPER2P1, TSKS, ABRAXAS1, LOC102724594, SDCBP, ZNF569, ZSCAN20,
MTCL3, CCDC47, TMEM40, PRPF4, YBX3, ZNF221, ZNF143, RHOA, ZNF18, ZNF223, ZSWIM5, ZNF833P, CTD-2583A14.10, SKOR1, AC002310.11, TERF2, SH2D4B, CCDC163, PSME1, ZNF670, CDKN3, CXCL13, SH2D2A, PTPN5, SHLD1,
SWSAP1, TDP1, ADAMDEC1, LIN9, QNG1, TMIGD3, PIWIL4, ALDH3A1, GPRASP3, GMDS, WNK3, MRPS22, ZNF461, KRT77, ELL3, AGMO, DNAAF11, GS1-124K5.2, TOR1AIP1, IWS1, SSRP1, THRAP3, ZNF346, FXYD6-FXYD2, STX18,
SNRPD2, MIER1, NSMCE1, ZNF30, RBM34, APOC3, INTS8, HYLS1, AK7, RP11-578F21.6, ZNF622, RSPO2, GOLGA8K, SPMIP6, MTM1, RBM19, ABCB7, SPA17, EIF1, S100A6, ZNF502, LRRC23, CFAP263, GTF3C6, PSMC3IP,
FDXACB1, SLC12A2, IGLV8-61, ZNF227, USP39, UTP15, PES1, C5orf34, DLGAP3, RPGR, COP1, MAT2B, NHEJ1, DGKG, KDM1B, DRP2, GTPBP10, INTS9, CCNP, ZFP37, ZMAT2, RP11-468E2.4, TCFL5, TMEM87A, CREB3L4,
ZFP82, LRRC56, CCNE2, AC074141.1, ZNF225, FANCM, GNL3L, TMEM59, RAP1A, KIF5A, TNNT3, PKIG, HELQ, ZNF559-ZNF177, ZNF250, MBD4, NAP1L4, PRPH, THOC5, KIF17, CFAP57, ZNF45, PRUNE1, LENG1, ZNF567,
ZNF34, AP3B1, SHF, TLE6, DCP1B, ZNF343, MDH1B, CHD4, NUP107, ZNF576, ZNF2, SLC35D2, RP11-244H3.4, TTC23, ZNF420, ABC12-47964100C23.1, ZNF197, TATDN3, ZRANB3, TG, MORN1, PLEKHA4, AURKC, ETV7, LRIF1,
CCNJ, RMP64, HROB, EIF2B3, AKAP8, NAA50, ADGRF2P, GEM, TTF2, NUP88, HDAC8, ZNF573, WDR83, SLC10A7, NUCKS1, INTS14, NRAP, LAMC3, ALKBH3, DDX24, SCNN1G, LEMD3, SLF1, SLC25A17, RHOC,
C16orf95, LRRC27, SLC25A32, RMC1, FUBP3, NME6, DYNC1I1, SPAG7, ZCWPW1, IMPACT, ZNF764, ALKAL2, SAE1, TTLL11, CEP70, OVGP1, CCNB1IP1, ZNF396, ASB9, BATF, HHAT, LRRC34, TRMT2B, LYPD3, FAM161A

Transcription factor: ZNF530 (zinc finger protein 530)
